Organism: Homo sapiens
Source: Enrichr library Rummagene signatures
Set type: gene sets mined from supplementary tables of open-access papers
Resource: https://rummagene.com/

Labelled down (144):
ACTA2, ADGRD1, ALDH1A2, ALPL, AMOT, ANK2, AOC1, ATP8A1, BCAN, BGN, CACNB2, CADPS2, CAPN6, CCND2, CD274, CDH12, CDH6, CDH7, CES4A, CLYBL, COA6, COL18A1, CTHRC1, CYFIP2, DCHS2,
DLG2, DSC2, EDN2, ELN, ELP2, EMILIN2, EPB41L3, EPHA3, EPHA4, ERBB4, ESRRG, ETNPPL, F10, F2RL2, FAM124A, FAM163A, FAM78B, FGFR4, FIBIN, FIGN, FOXE1, GABRB2, GALNT13, GAP43, GPR155,
GPX7, GRB14, GREM2, GRIP1, HMOX1, HPSE2, IGFBP5, IL31RA, ITGA4, JCAD, KANK4, KCNG3, KCNJ3, KCNN2, KCTD16, KHDRBS3, KIRREL3, KLHL4, LHX6, LPAR3, LRRTM4, LYPD1, MAP10, MAPT, MEGF6,
MOCOS, MT1X, MT2A, MUC13, MYH10, NELL2, NEU4, NMNAT2, NPL, NPNT, NRG2, NRXN3, OLFM2, PCDH17, PCSK2, PGF, PLAAT1, PLAG1, POLR3G, PPFIBP2, PPP2R2C, PRKCB, PRRX1, PRSS56, PTN,
PTPRD, PTPRN, PTPRZ1, RADX, RGCC, RGS16, RHBDL3, RSPO3, SAMD5, SCG2, SCN1A, SCN3A, SCN9A, SERTM1, SH3GL2, SH3RF3, SLC10A4, SLC24A3, SLC39A6, SOX6, SP6, SPINK5, SPOCK2, STK32A, SULT1E1,
SV2C, SYT11, TCF4, TERT, THBD, TMEM176A, TMEM176B, TMEM200C, TNS1, TOGARAM2, TUBB4A, TWIST2, USP40, VIPR2, WDR17, ZKSCAN7, ZNF516, ZNF804A, ZNF852

Set: PMC5636791-41467 2017 866 MOESM2 ESM.xls-DOWN In UVC And Control-Symbol
Study: PMC5636791
